Disease: subcutaneous panniculitis-like T-cell lymphoma
Species: Homo sapiens
Database: Rat Genome Database disease ontology annotations
Description: A primary cutaneous T-cell non-Hodgkin lymphoma characterized by infiltration of subcutaneous tissue by neoplastic alpha-beta cytotoxic T cells mimicking panniculitis. Homozygous or compound heterozygous mutation in the HAVCR2 gene may contribute to development of this disease, with some evidence of incomplete penetrance.
Identifier: DOID:0070662
Synonyms: HAVCR2-RELATED CONDITION; SPTCL
Parent terms: is a primary cutaneous T-cell non-Hodgkin lymphoma; is a panniculitis
Evidence codes: EXP inferred from experiment; IAGP association of genotype and phenotype

Genes annotated directly (1):
- HAVCR2 (hepatitis A virus cellular receptor 2): EXP from CTD PMID:30374066; IAGP from ClinVar; IAGP from OMIM; 1 more
